# RAFOXANIDE

Organism: Homo sapiens
Source: Probes & Drugs

Targets (13):
- AMPC: biochemical pActivity 5.45
- BLM (BLM RecQ like helicase): biochemical pActivity 4.65
- ERVW-1 (endogenous retrovirus group W member 1, envelope): biochemical pActivity 4.71
- GROL: biochemical pActivity 5.52
- GROS: biochemical pActivity 5.52
- HSPD1 (heat shock protein family D (Hsp60) member 1): biochemical pActivity 5.55
- HSPE1 (heat shock protein family E (Hsp10) member 1): biochemical pActivity 5.55
- HTT (huntingtin): biochemical pActivity 4.9
- KMT2A (lysine methyltransferase 2A): biochemical pActivity 4.85
- MEN1 (menin 1): biochemical pActivity 4.85
- PIK3CA (phosphatidylinositol-4,5-bisphosphate 3-kinase catalytic subunit alpha): biochemical pActivity 4.88
- PNLIP (pancreatic lipase): biochemical pActivity 5.6
- RORC (RAR related orphan receptor C): biochemical pActivity 4.65
